DROSHA (Homo sapiens): relations recorded in curated interaction databases

DROSHA interacts with ABT1 (BioGRID) [PMID 33961781]; ADAR (BioGRID) [PMID 30652130]; APEX1 (BioGRID) [PMID 28986522]; BCL6 (IntAct/BioGRID) [PMID 16147992]; BMI1 (BioGRID) [PMID 24457600]; CARM1 (BioGRID) [PMID 24778252]; CHRNA9 (IntAct/BioGRID) [PMID 26186194, 28514442, 33961781]; CLEC11A (BioGRID) [PMID 33961781]; CUL3 (IntAct/BioGRID) [PMID 21145461]; DDA1 (BioGRID) [PMID 37689310]; DDX17 (IntAct/DIP) [PMID 19626115, 22222205, 24581491]; DDX5 (IntAct/DIP/BioGRID) [PMID 18548003, 19626115, 22222205, 23482664]; DGCR8 (BIND/IntAct/DIP/BioGRID) [PMID 15531877, 15574589, 15589161, 17765891, 19626115, 22222205 and 8 more]; DHX40 (BioGRID) [PMID 34079125]; DOT1L (BioGRID) [PMID 35850772]; DYRK1A (IntAct) [PMID 35914814]; E2F4 (BIND) [PMID 11799066]; EGLN3 (IntAct/BioGRID) [PMID 26972000]; EN1 (BioGRID) [PMID 33961781]; EPAS1 (IntAct) [PMID 26766590]; ERH (BioGRID) [PMID 33961781]; ESR1 (IntAct/BioGRID) [PMID 31527615]; ESR2 (BioGRID) [PMID 29509190]; EVPL (BioGRID) [PMID 26344197]; FUS (IntAct) [PMID 23232809].
DROSHA interacts with GRB2 (IntAct) [PMID 17474147]; HDAC1 (IntAct) [PMID 22222205]; HDAC2 (IntAct) [PMID 22222205]; HDLBP (BioGRID) [PMID 36244648]; HIF1A (IntAct) [PMID 26766590]; HNRNPA1 (BioGRID) [PMID 34079125]; HNRNPAB (BioGRID) [PMID 24778252]; HNRNPCL2 (BioGRID) [PMID 33961781]; HNRNPUL2 (BioGRID) [PMID 24778252]; ILF3 (BioGRID) [PMID 33961781]; KHDRBS1 (BioGRID) [PMID 24778252]; KHSRP (IntAct/DIP/BioGRID) [PMID 19458619, 29020972]; KIF23 (BioGRID) [PMID 31586073]; KLHL12 (BioGRID) [PMID 24778252]; LGALS3BP (BioGRID) [PMID 24778252]; LNPEP (IntAct/BioGRID) [PMID 26496610]; MAGEB2 (BioGRID) [PMID 33961781]; MDM2 (BioGRID) [PMID 33801773]; MEN1 (BioGRID) [PMID 24778252, 35850772]; MTREX (BioGRID) [PMID 24778252]; NCK1 (IntAct/BioGRID) [PMID 17474147, 26496610]; NLRP12 (IntAct) [PMID 32226298]; NLRP7 (BioGRID) [PMID 33838681]; NR2E1 (BioGRID) [PMID 26965827]; NXF1 (BioGRID) [PMID 22658674].
DROSHA interacts with PDCD6 (BioGRID) [PMID 24778252]; PINK1 (BioGRID) [PMID 31300519]; PKP2 (BioGRID) [PMID 24778252]; PPFIA1 (BioGRID) [PMID 24778252]; PPL (BioGRID) [PMID 26344197]; PSMA1 (BioGRID) [PMID 9464850]; RAF1 (BioGRID) [PMID 36244648]; RBM14 (BioGRID) [PMID 24778252]; RBM39 (BioGRID) [PMID 28302793]; RIGI (BioGRID) [PMID 32513696]; RNF123 (BioGRID) [PMID 29676528]; RPA1 (IntAct/BioGRID) [PMID 26496610]; SGO1 (IntAct/BioGRID) [PMID 26496610]; SMAD1 (IntAct/DIP) [PMID 18548003]; SMAD3 (IntAct/DIP) [PMID 18548003]; SMAD5 (IntAct/DIP) [PMID 18548003]; SMC2 (BioGRID) [PMID 26344197]; SNIP1 (IntAct/DIP) [PMID 18632581]; SP1 (IntAct) [PMID 10976766]; SRPK1 (IntAct/BioGRID) [PMID 23602568, 24778252, 28514442, 33961781]; SRPK2 (IntAct/BioGRID) [PMID 23602568, 33961781]; SRPK3 (BioGRID) [PMID 33961781]; SSRP1 (BioGRID) [PMID 35271311]; THRAP3 (BioGRID) [PMID 24778252]; TP53 (IntAct/DIP) [PMID 19626115, 24219989].
DROSHA interacts with TRIM66 (BioGRID) [PMID 31753913]; TULP3 (IntAct/BioGRID) [PMID 23414517]; U2SURP (BioGRID) [PMID 24778252]; VIRMA (BioGRID) [PMID 29507755]; WWOX (BioGRID) [PMID 24550385]; WWP2 (BioGRID) [PMID 31048545]; XPO1 (BioGRID) [PMID 26673895]; YLPM1 (BioGRID) [PMID 24778252]; ZCCHC8 (BioGRID) [PMID 24778252]; ZNF512B (IntAct/BioGRID) [PMID 15231748]; ZNFX1 (IntAct/BioGRID) [PMID 26496610].
DROSHA is affected by heme (IntAct) [PMID 14681455, 15574589, 24581491].
DROSHA is in a complex with DDX1 (CORUM) [PMID 15531877]; DDX17 (CORUM) [PMID 15531877]; DDX3X (CORUM) [PMID 15531877]; DDX5 (CORUM) [PMID 15531877]; DGCR8 (IntAct/CORUM) [PMID 14681455, 15531877, 15574589, 17765891, 24581491]; DHX15 (CORUM) [PMID 15531877]; EWSR1 (CORUM) [PMID 15531877]; FUS (CORUM) [PMID 15531877]; HNRNPDL (CORUM) [PMID 15531877]; HNRNPH1 (CORUM) [PMID 15531877]; HNRNPM (CORUM) [PMID 15531877]; HNRNPU (CORUM) [PMID 15531877]; HNRNPUL1 (CORUM) [PMID 15531877]; ILF2 (CORUM) [PMID 15531877]; ILF3 (CORUM) [PMID 15531877]; RALY (CORUM) [PMID 15531877]; SRPK1 (CORUM) [PMID 15531877]; TAF15 (CORUM) [PMID 15531877]; TARDBP (CORUM) [PMID 15531877].